positive regulation of myoblast proliferation
Bos taurus, Gene Ontology annotations

Any process that activates or increases the frequency, rate or extent of myoblast proliferation.

Identifier: GO:2000288
Parent terms: is a positive regulation of cell population proliferation; is a regulation of myoblast proliferation
Regulates: positively regulates myoblast proliferation
Child terms with annotated genes: positive regulation of cardiac muscle myoblast proliferation (3)
Aspect: biological process
Evidence codes: IEA electronic annotation

Genes annotated directly (2):
- MEGF10 (multiple EGF like domains 10): involved in, IEA
- PPARD (peroxisome proliferator activated receptor delta): involved in, IEA

Further genes annotated to more specific terms (3):
ATF2, MEIS2, GATA6
